Organism: Homo sapiens
Source: ChEA3 tissue library, adipose
Content: genes co-expressed with the factor in samples of this tissue

Co-expressed genes (300):
KLHL28 DNAJC24 SOCS4 ZBTB11 LTN1 HCFC2 ZNF197 LMBRD2 WASHC4 ZNF770 ZNF354C SMARCAD1 ZNF12 ZMYM1 TRIM23 G2E3 CUL5 ZBTB41 USP47 MYNN ACAP2 ZNF24 PTAR1 MIER3 GTPBP10
APPBP2 DCAF17 HAUS6 DNAJB14 ATE1 TAF2 PRKD3 EXOC8 ITCH ANKIB1 MAP3K2 FKTN CPD SLC35A5 CDC27 FBXO28 ZNF227 TFAM EXOC5 SLC26A2 ZNF776 RAB3GAP2 ZNF420 PRPF40A INTS2
ETAA1 NAA16 ZZZ3 SKIC3 ZBTB6 RNMT ZBTB1 ZNF260 ZNF146 KRR1 CHM ZNF569 CCNJ USO1 FANCM SNX14 XPO4 ZNF841 PIKFYVE TBK1 ARL5A SLC30A9 NAA50 KIAA1586 PDS5A
TTC21B FBXO38 DCP2 MIB1 RB1CC1 CEP44 ZDBF2 CMTR2 LEMD3 TRAPPC11 STAM2 ZBTB33 ARB2A OTUD6B ZNF461 USP45 SPAST IPMK EDEM3 PHF20L1 POLK AGPS SLC10A7 BTAF1 DIS3
ZNF45 ZNF654 MTREX SNRNP48 TPP2 RC3H2 PMS1 TMEM161B CDC40 RELCH VPS13A ZNF441 N4BP2 PGGT1B ATG2B CHIC1 ZNF17 PIK3C2A FNDC3A ZNF148 ZBTB24 REEP3 SLF1 SENP6 FHIP2A
TOGARAM1 BCLAF1 YES1 HELQ TRMT1L MKLN1 ZNF597 SMAD5 CCNT1 ELMOD2 USP38 TASOR ZFR ATP11C AKAP10 ZNF614 PLEKHA8 CEP290 ZFYVE16 ASB7 SMC5 ATF2 PPP4R2 TBCEL YTHDC2
TBL1XR1 ZNF107 IFT74 EFR3A ATP6V1C1 UTP23 RANBP6 VEZT NSUN3 TMX3 GUF1 ARHGAP12 TMEM181 FSD1L INTS8 ZNF615 ANGEL2 MAP3K7 MAPK8 DENND1B ZNF780B ABHD13 BBS7 SEPSECS UTP15
ZNF626 XIAP SIKE1 SLC30A1 UCHL5 RAB33B SCAF11 TM9SF3 C2orf69 NOC3L FEM1C TMED8 FPGT CAMSAP2 UFL1 RASA2 ZNF680 SEL1L ZNF235 CEP120 IMPACT AP4E1 TMEM106B ABCD3 UBE3A
KIDINS220 MBTD1 TBC1D23 XRN1 SRPK2 DNM1L ZBTB44 ZKSCAN8 PKN2 UBR3 DDX6 NUP133 ZNF501 JMY NAA30 PDIK1L MIS18BP1 MSANTD4 CEBPZ ALKBH8 LRRC40 PIBF1 PIK3CA ZNF616 ATP11B
NKAPD1 PTBP3 NUP160 MINDY2 MOB1B CBR4 ZNF41 USP25 TTC33 SLFN12 UBR1 SEC23IP ZNF181 ATAD1 UBE4A CLCN3 VPS50 RPS6KC1 TSLIG2 AASDH CAND1 MIER1 DPP8 ANKRD13C ALS2
RP3-382I10.7 MFAP3 DZIP3 DHX29 ZNF451 METTL14 APPL1 PDCD6IP IBTK STRN3 ARFGEF2 MATR3 PTPDC1 STYX ZBTB34 GXYLT1 ZMYM6 FAM217B LIG4 RIMOC1 POT1 BRWD1 TGS1 CCDC186 NUCKS1
DPY19L3 ZNF92 DHX36 SCYL2 THUMPD2 BRWD3 RFC1 TRMT11 CLOCK ODR4 DMXL1 TRAPPC13 TRIP12 NPAT CASD1 STAG1 RNF170 PALS1 UHMK1 ZMYM5 ZNF644 DNAJC3 CGGBP1 HLTF ZNF189

Transcription factor: RBAK (RB associated KRAB zinc finger)
